Organism: Mus musculus
Source: Gene Ontology annotations
Aspect: biological process
Evidence codes: IEA electronic annotation; ISO sequence orthology

Genes annotated directly (1):
- Creb1 (cAMP responsive element binding protein 1): involved in, ISO; IEA

Further genes annotated to more specific terms (8):
- Epo
- Kit (Kit proto-oncogene receptor tyrosine kinase)
- Jak2 (Janus kinase 2)
- Cul5 (cullin 5)
- Stat5b (signal transducer and activator of transcription 5B)
- Epor
- Socs2 (suppressor of cytokine signaling 2)
- Rnf7 (ring finger protein 7)

GO term: response to erythropoietin
Any process that results in a change in state or activity of a cell or an organism (in terms of movement, secretion, enzyme production, gene expression, etc.) as a result of an erythropoietin stimulus. Erythropoietin is a glycoprotein hormone that controls erythropoiesis.
Identifier: GO:0036017
Parent terms: is a response to cytokine
Child terms with annotated genes: cellular response to erythropoietin (8)
